Nrbp1
Mus musculus, miEAA, NPInter mature

microRNAs (15):
- mmu-miR-497a-5p
- mmu-miR-322-3p
- mmu-miR-541-5p
- mmu-miR-195b
- mmu-miR-195a-5p
- mmu-miR-6342
- mmu-miR-411-3p
- mmu-miR-15b-3p
- mmu-miR-16-1-3p
- mmu-miR-15a-3p
- mmu-miR-6353
- mmu-miR-770-3p
- mmu-miR-1907
- mmu-miR-151-3p
- mmu-miR-6419
